ESET 19884257 ChIP-Seq ESCs Mouse
Mus musculus, Enrichr library ChEA 2022

Study: PMID:19884257
Set type: target genes near binding peaks of a transcription factor in ChIP experiments
Resource: https://maayanlab.cloud/chea3/

Genes (1369):
Grp, Abca6, Abca9, Abcb4, Abcb8, Abcc12, Abcc4, Abcd2, Abl1, Abo, Acadm, Acly, Aco1, Acot7, Acp5, Acr, Acrbp, Acsbg1, Acsf2, Actg1, Actr2, Acvr1c, Acyp2, Adamts10, Adamtsl4,
Adap1, Adk, Adnp2, Adpgk, Adra1a, Adrb3, Afap1l2, Aff1, Aff3, Aftph, Agap2, Agfg1, Agl, Agpat2, Agpat5, Agtrap, Ahctf1, Ahi1, Ahr, Aip, Akap10, Akap11, Akap8, Aktip, Aldh3a2,
Aldh5a1, Alkbh8, Alox15, Aloxe3, Alpk2, Als2, Amigo1, Ampd3, Anapc5, Ankfn1, Ankrd10, Ankrd12, Ankrd2, Ankrd33, Ankrd33b, Ankrd34c, Ankrd52, Ankrd69, Antxr2, Anxa11, Ap1s3, Ap3b1, Ap4e1, Apba1, Apbb1ip,
Api5, Arap2, Arg1, Arhgef17, Arih1, Arl14, Arl4a, Arl4c, Arl4d, Asap2, Asb10, Aspscr1, Ass1, Atf1, Atf4, Atf7ip, Atg4c, Atl2, Atoh1, Atp12a, Atp13a2, Atp13a3, Atp6v0a2, Atp6v1c1, Atp8a1,
Atp9b, Atpaf1, Atxn7, B4galt1, B4galt3, Baiap2l1, Bambi, Banp, Bbs10, Bbs4, Bbs7, Bche, Bcl11a, Bcl11b, Bcl2l2, Bdh1, Begain, Bhlha15, Bicd1, Bin1, Birc3, Birc7, Bmf, Bmi1, Bmp7,
Bms1, Bola2, Bpi, Brca1, Brd3, Brd7, Brpf3, Bub1b, Bzw1, C1ql4, C6, Cab39, Cacna1e, Cacnb1, Cacnb3, Cadm4, Calb2, Calcoco1, Cald1, Calm2, Camk1g, Camk2n2, Card14, Carns1, Casq1,
Casq2, Cat, Cbfa2t2, Cbr3, Cbx7, Cbx8, Ccdc126, Ccdc28a, Ccin, Ccl1, Ccl22, Ccna1, Ccna2, Ccne2, Ccnj, Ccny, Cct6b, Cd101, Cd72, Cd8a, Cd9, Cdc20, Cdc25c, Cdc34, Cdc42bpa,
Cdc42bpb, Cdc50b, Cdh13, Cdh22, Cdk11b, Cdk18, Cdk6, Cdkl4, Cdkn1a, Cdv3, Ceacam5, Cebpe, Cel, Cela3b, Celf3, Cenpm, Cenpv, Cerk, CES3, Cetn1, Cfhr1, Cflar, Cggbp1, Chchd7, Chd1,
Chd2, Chd4, Chmp4b, Chrd, Chst11, Chst12, Chst13, Chst3, Cimip2b, Ciz1, Clca1, Cldn5, Clec12a, Clec2d, Clic1, Clic4, Clpb, Clptm1l, Clrn1, Clvs2, Cmpk1, Cmtm4, Cnot10, Ccr4, Cnr1,
Cntn2, Col10a1, Col14a1, Col27a1, Col4a1, Cope, Cops2, Cops7a, Coq5, Cox11, Cox4i1, Cox5a, Cox6a1, Cox6a2, Cox6c, Cpne2, Cr1l, Crb2, Creb3l1, Creb3l2, Crhr1, Cripto, Crispld2, Crot, Cryaa,
Cse1l, Csrnp3, Csrp2, Cstf1, Ctbs, Ctcf, Scp2, Ctnnd1, Ctrl, Ctsh, Cttnbp2nl, Cwc22, Cxcl17, Cxxc1, Cyb5r3, Cyfip2, Ahrr, Cyp26c1, Cyp27a1, Cysltr2, Daam1, Dab1, Dach1, Dad1, Daglb,
Dbn1, Dcun1d1, Dcun1d3, Ddr1, Ddx47, Ddx60, Decr2, Degs2, Dennd1a, Denr, Des, Dgki, Dhrs13, Dhrs2, Dicer1, Dio1, Diras1, Dis3l2, Dixdc1, Dkk3, Dlg3, Dlgap2, Dap3, Dlgap5, Dlx1,
Dlx5, Dlx6, Dmrt3, Dnaja2, Dnajc11, Dnajc4, Dnm3, Dnpep, Dntt, Dok5, Dot1l, Dph2, Dpy19l2, Dpysl2, Dram2, Drc4, Drc8, Dsg2, Dsg4, Dst, Dtnb, Duox1, Dusp15, Dusp5, Dym,
Dync1h1, Dync2li1, E2f3, Ears2, Ebf1, Edc3, Edn3, Efcab6, Efna5, Egln1, Eid1, Eif2b3, Eif3a, Eif3b, Eif4b, Eif4g3, Elmo1, Elmod1, Elof1, Elovl2, Elovl6, Elp3, Eml6, Eng, Eno3,
Enoph1, Enpp5, Enpp7, Hlf, Ephx3, Epn3, Eps8, Epsti1, Ercc8, Esrrb, Esyt3, Etaa1, Erf, Etv1, Evx1, Evx2, Exoc8, Ext2, Extl3, Eya1, Eya2, Fam117b, Fam131b, Fam13a, Fam151b,
Fam174b, Fam180a, Fam184a, Fam47c, Fam53b, Fam89a, Fancg, Fanci, Farsb, Fasn, Fbln1, Fbxo2, Fbxo21, Fbxo24, Fbxo28, Fbxo32, Fbxo36, Fbxo7, Fchsd2, Fcrl5, Fcrla, Fem1b, Fezf1, Fezf2, Fgf22,
Fgf7, Fgfbp3, Fhit, Figla, Fignl1, Filip1, Fkbp1a, Fkbp5, Flt3, Fndc3a, Fntb, Foxd1, Foxn4, Foxo3, Foxq1, Fpgt, Fpr3, Frmd3, Frrs1, Fsd1, Fsd1l, Fsd2, Fshb, Fsip1, Fubp3,
Fundc1, Gabrg3, Gabrr1, Gal3st3, Galc, Gale, Galnt10, Galr1, Gar1, Gas2l3, Gata6, Gbp4, Gcat, Gcm1, Gdf11, Gdi2, Gfm2, Gfod1, Gfod2, Gins2, Git1, Gk5, Gkap1, Gldc, Gli2,
Glp1r, Glrx, Gmeb2, Gmip, Gmpr, Gna11, Gna13, Gnai1, Gnai2, Gnao1, Gnaq, Gnb1, Gnb1l, Gng2, Gnl2, Gnpnat1, Golga7, Gon4l, Gpa33, Gpc6, Gpr158, Gpr19, Gpr20, Gpr27, Gpr55,
Gpr68, Gpr75, Gprin3, Gpsm2, Gpt2, Grb10, Grhpr, Grik1, Grxcr2, Gsdmc, Gss, Gsto2, Gstp1, Gstt4, Gtf2b, Gtf2h2, Gtf2i, Gtf3c3, Ngb, Guca1a, Gucy1a2, Haus8, Hbp1, Hbq1a, Hdac2,
Hdac5, Heatr6, Helb, Helz, Hexim1, Hgsnat, Hibch, Hif1an, Higd1b, Hivep2, Hlx, Hmbox1, Hmox2, Hnrnpl, Hook2, Hoxa1, Hoxa4, Hoxa5, Hoxb5, Hoxb6, Hoxb7, Hoxb9, Hoxc11, Hoxc5, Hoxc8,
Hoxd10, Hoxd12, Hpse, Hrnr, Hs1bp3, Hsd11b1, Hsd17b11, Hsd17b13, Hsd17b3, Hspb1, Htr2b, Htr3a, Htr5a, Htt, Icmt, Id4, Ide, Idh2, Idh3b, Idi1, Ier3, Ier5l, Iffo2, Ifnar1, Ift38,
Ift70b, Igf2bp1, Igf2bp2, Ihh, Il10ra, Il10rb, Il17d, Il1a, Il21r, Il27ra, Il2ra, Il31ra, Il7, Il9r, Impact, Ino80c, Inpp1, Rif1, Ipmk, Iqcf6, Iqsec1, Irak2, Irf1, Irf2bp2, Isca2,
Itfg1, Itga11, Itga6, Itga9, Itgb1bp1, Itpka, Itsn2, Jak1, Jakmip1, Jam3, Kank3, Kbtbd12, Kcna5, Kcnb1, Kcne2, Kcng1, Kcnj5, Kcnk18, Kcnk3, Kcnk9, Kcnn1, Kcnt2, Kctd1, Kctd12, Kctd19,
Kctd20, Kctd6, Kctd8, Kdm4c, Kidins220, Kif13a, Kif26a, Kif3a, Kif5b, Kif6, Klc1, Klf2, Klf7, Klhdc8a, Klhl32, Klhl6, Klhl7, Klhl8, Krt16, Krt86, Krtap11-1, L1td1, Lactb, Lair1, Lamc1,
Laptm4b, Larp1, Lbr, Ldhal6b, Ldhb, Lefty1, Leo1, Lep, Leprot, Letm2, Lgsn, Lhfpl5, Lif, Limk1, Lin54, Lmo2, Lmod2, Lmx1b, Lonrf2, Lpcat1, Lrp2, Lrrc1, Lrrc3, Lrrc8c, Lrrc9,
Lsm6, Lta4h, Ly6e, Ly6g6d, Ly6k, Lyl1, Lysmd2, Lyst, Lyve1, Fez1, Madcam1, Mafk, Mageb4, Maml2, Man2a1, Man2b1, Map1lc3b, Map3k14, Map3k8, Map4k1, Gck, Map4k3, Map6d1, Mapk13, Mapk8ip3,
Mapkapk2, Ebf3, Mark1, Mars2, Marveld1, Mbip, Mbnl2, Mbnl3, Mboat2, Mboat7, Mc2r, Mcm3, Mcoln2, Mdm2, Med10, Med15, Med28, Med6, Megf8, Meox2, Mest, Mfap2, Mfhas1, Mfsd6l, Mier3,
Mitf, Mkrn1, Mlc1, Mlh1, Mmab, Mmp14, Mmp21, Mnd1, Mobp, Mos, Mon2, Mpv17, Mrc2, Mreg, Mrpl14, Mrps11, Mrps12, Mrps18a, Mrps28, Mrps6, Ms4a13, Msh6, Msi2, Msra, Mtdh,
Mthfd1l, Mtmr11, Mtr, Mtus1, Mtx3, Muc13, Muc20, Mvk, Mxd3, Mybph, Myef2, Myh3, Myl10, Myl12b, Mylk3, Myo18a, Myo18b, Myo1a, Myo3b, Myo9b, Myot, Myrip, Myzap, N4bp2l1, Naif1,
Nanog, Nap1l5, Nars2, Nat8, Nav2, Ncan, Nccrp1, Nceh1, Ncf4, Nck1, Ncln, Ncoa3, Ncs1, Ndrg2, Ndrg4, Ndufb3, Ndufb4, Necab1, Nedd1, Neil1, Neo1, Neu4, Neurod2, Nfam1, Nfatc2,
Nfkbiz, Ngf, Nid2, Nkx2-1, Nkx2-3, Nkx2-4, Nkx2-5, Nln, Nlrp3, Nlrp5, Nmt1, Noc4l, Nod1, Nol10, Nom1, Nop56, Nos1ap, Nos3, Notch2, Notch3, Npc1l1, Npepl1, Nphp3, Nphs2, Npr3,
Nps, Nqo1, Nr0b2, Nr1h3, Nr2e1, Nr3c1, Nr4a2, Nras, Nrbf2, Hrg, Nrg2, Nrk, Nrp1, Nsun5, Ntng2, Nup50, Nus1, Nxf1, Nxph3, Oaz3, Ocm, Odc1, Oit3, Olfm2, Olfml2b,
Olfml3, Onecut2, Opa1, Oprl1, Os9, Osbpl1a, Osgep, Osr1, Osr2, Otx1, Oxtr, Padi4, Padi6, Paip2, Pam, Pard6b, Parg, Parp11, Patz1, Pax2, Pbld1, Pcbd1, Pcbd2, Pcdh10, Pcdhb10,
Pcmtd1, Pcnt, Pcolce2, Pcyt2, Pdcd6ip, Pdcd7, Pde4c, Pde8b, Pdia4, Pdia5, Pdk1, Pdk2, Pdk3, Pdxdc1, Pdyn, Pdzk1, Peg10, Peli2, Pgap3, Pgs1, Phactr1, Phc3, Phlda3, Phox2a, Pias3,
Pias4, Picalm, Pick1, Pik3cb, Pik3cg, Pim1, Pla2g2c, Pla2r1, Plagl1, Plcb3, Plcg1, Plcxd3, Pld6, Plec, Plekhg6, Plg, Plin4, Plk3, Plscr4, Plxnc1, Pml, Pmm1, Pnlip, Pnliprp1, Pnma1,
Pno1, Pnpla5, Podxl2, Pogk, Pold2, Poll, Polr1d, Polr2i, Polr3k, Pom121, Pou3f1, Pou4f2, Pou5f1, Ppard, Ppcdc, Ppic, Ppif, Ppip5k1, Ppm1f, Ppp1r13b, Ppp1r2, Ppp1r3a, Ppp1r8, Ppp1r9a, Ppp2r1a,
Ppp2r3c, Ppp2r5a, Ppt1, Prcc, Prdm14, Prdm4, Prdx5, Mbp, Prlr, Prmt5, Prpf3, Prss23, Psma6, Psmb8, Psmd3, Psme4, Psmg1, Ptafr, Ptcd2, Ptchd3, Ptf1a, Ptger2, Ptges, Ptgir, Ptk2,
Ptpn1, Ptpn13, Ptpn3, Ptprc, Ptpre, Ptprh, Ptpru, Pttg1ip, Pwwp2a, Pzp2, Rab13, Rab35, Rab4a, Ralb, Ran, Rap1gap, Rap1gds1, Rap2b, Rapgef1, Rapgef3, Rasgrf1, Rasgrp4, Rassf6, Raver1, Rb1cc1,
Rbbp5, Rbl1, Rbm17, Rbm20, Rbm25, Rbm34, Rbm41, Rbm6, Rbmxl2, Rbpjl, Rcan3, Rell1, Relt, Rem1, Rem2, Rev3l, Rfesd, Rfx6, Rgmb, Rgn, Rgs10, Rgs20, Rhag, Rhbdd2, Rhbdd3,
Rhbdf2, Rhbg, Rhd, Rhog, Rimkla, Rit1, Rnd1, Rnf11, Rnf125, Rnf138, Rnf169, Rnf208, Rnf216, Rnps1, Robo3, Rpe, Rpgrip1, Rpl19, Rpl26, Rpl3, Rpl36al, Rpl39l, Rpl7l1, Rplp1, Rpn1,
Rpp21, Rprm, Rps10, Rps15, Rps15a, Rps19bp1, Rps20, Rps3a1, Rps5, Rrs1, Rsl1d1, Rsl24d1, Rttn, Runx1t1, Runx2, Rusc2, Rxfp4, Ryk, Sack1d, Sart3, Sav1, Sbno2, Scarb1, Scarf1, Scgb3a1,
Scn5a, Scrg1, Scrt2, Scube1, Scube3, Scyl1, Sdcbp, Sdr9c7, Sdsl, Sec16b, Sec62, Sec63, Sele, Sema3g, Sema4c, Sema6a, Serpind1, Serpinf1, Sertad4, Sesn1, Sestd1, Sf3b1, Sfmbt2, Sp5, Sfxn3,
Sgip1, Spp1, Sh3glb1, Sh3pxd2a, Sh3pxd2b, Sh3rf1, Shmt2, Sil1, Sipa1l1, Ska1, Skap2, Slamf1, Slamf9, Slc12a3, Slc12a8, Slc16a10, Slc16a11, Slc19a1, Slc1a4, Slc1a6, Slc1a7, Slc20a1, Slc22a12, Slc22a16, Slc23a2,
Slc25a16, Slc25a25, Slc25a4, Slc25a40, Slc25a46, Slc28a1, Slc30a2, Slc30a8, Slc35b1, Slc35b4, Slc35d3, Slc35f1, Slc35h1, Slc38a10, Slc38a11, Slc38a6, Slc39a10, Slc3a1, Slc3a2, Slc41a2, Slc45a1, Slc46a1, Slc47a1, Slc48a1, Slc4a3,
Slc5a9, Slc6a12, Slc8a1, Slco1c1, Slco2a1, Smarca2, Smg7, Smpd3, Smpdl3a, Smtn, Smu1, Smug1, Snapc1, Snrnp40, Snrpa, Snrpb, Sntb2, Snx19, Snx31, Snx32, Sod1, Sorbs2, Sorl1, Sox1, Sox17,
Sox30, Sp3, Spata22, Spata9, Spats2, Sphk1, Spink2, Spock2, Spp2, Sptlc1, Sqle, Src, Srd5a2, Srgap1, Srgn, Srp9, Sst, Stac3, Stam, Stard10, Stard7, Stat5a, Stat6, Stau1, Stc1,
Stc2, Steap4, Stil, Stim1, Stk31, Stmn2, Stoml1, Stx19, Sult1b1, Susd2, Susd4, Syn3, Syt6, Szt2, Tacstd2, Taf9, Taok3, Tarbp1, Tbc1d1, Tbc1d13, Tbc1d20, Tbc1d21, Tbc1d2b, Tbcel, Tbl2,
Tbr1, Tcf3, Tcp11, Tdrd7, Tectb, Tef, Terf1, Terf2ip, Tes, Tex2, Tex9, Tfb1m, Tfb2m, Tff2, Tgfb1, Tgfb3, Thada, Thap3, Thnsl1, Thsd4, Tifab, Timcc, Timp4, Tjp2, Tle4,
Tll1, Tln1, Tln2, Tlr3, Tmbim6, Tmc1, Tmcc3, Tmed8, Tmem106a, Tmem125, Tmem130, Tmem132c, Tmem150c, Tmem17, Tmem183a, Tmem201, Tmem215, Tmem220, Tmem38b, Tmem45b, Tmem54, Tmem63a, Tmem64, Tmpo, Tmprss12,
Tmprss13, Tmx3, Tnfaip3, Tnfsf15, Tnrc18, Tnrc6b, Tns3, Tnxb, Tomm20l, Top1mt, Tox2, Tpd52, Tppp, Tppp3, Tpst2, Tpx2, Tra2a, Traf4, Traf5, Tram1, Trank1, Treml4, Trex1, Trim24, Trim33,
Trim44, Trim55, Trim59, Trim62, Trpc3, Trpc6, Trpm7, Trpv4, Tsc22d1, Tsc22d2, Tsku, Tslp, Tspan15, Tssk2, Ttc17, Ttc23l, Ttc8, Ttf1, Ttll4, Ttll6, Ttyh3, Tubg1, Txnip, Tyrp1, Tyw3,
Ube2e1, Ube2e2, Ube2f, Ube2j1, Ubr2, Uck2, Ucma, Ucn3, Ugt2a1, Ulk4, Uncx, Upp1, Urod, Usp12, Usp13, Usp14, Usp24, Usp36, Usp50, Vamp8, Vash1, Vbp1, Vmo1, Vps13b, Vps35,
Vrk3, Vsig1, Vsig10, Wasf3, Wdr26, Wdr44, Wdr5b, Wdr91, Wfdc3, Wfikkn1, Whr1, Wipi2, Wnt6, Wnt8b, Wscd2, Wwp1, Xcr1, Xirp1, Xpr1, Yars2, Yeats4, Ythdc2, Ythdf1, Yy1, Zan,
Zbtb44, Zbtb49, Zbtb7c, Zc3h8, Zdhhc1, Zdhhc14, Zdhhc3, Zdhhc7, Zeb1, Zfand3, Zfp28, Zfr2, Zfyve1, Zkscan1, Zmynd8, Zp1, Zpld1, Sp2, Zswim4
